# rno-miR-337-5p

Organism: Rattus norvegicus
Source: miRDB v6.0
Method: targets predicted by MirTarget, scored from 50 to 100; a score above 80 is most likely real

Predicted targets, score 80 to 90 (1):
Cd5
